# ABpraapapa

Organism: Caenorhabditis elegans
Source: Alliance of Genome Resources curated wild-type expression

embryonic cell

Genes expressed here (4):
- egl-18 (Putative transcription factor egl-18): (Nematoda Life Stage, in situ reporter) PMID:11532911
- elt-6 (Transcription factor elt-6): (Nematoda Life Stage, in situ reporter) PMID:11532911
- ten-1 (EGF-like domain-containing protein;Teneurin-1;Tox-GHH domain-containing protein): (Nematoda Life Stage, in situ reporter) PMID:15936327
- unc-130 (Forkhead box protein unc-130): (Nematoda Life Stage, immunohistochemistry) PMID:11018015

Identifier: WBbt:0005872
Parent terms: is a embryonic cell
